HO-1-U-1
Homo sapiens, Harmonizome dataset COSMIC Cell Line Gene CNV Profiles

A immortal human mouth-derived cell line cell that has the characteristics: Human cell line derived from squamous cell carcinoma at mouth floor. TKG0455(Deposited from Tohoku Univ.). (Cell Line Ontology, CLO_0051384)

Set type: cell line
Association: gene-cell line associations by copy number variation of gene across cell lines
Measurement: copy number variation by microarray

High copy number (429):
SMPDL3A, CXCR4, DARS1, CLVS2, EIF4ENIF1, DRG1, UBXN4, PIK3IP1, CCNT2, MAP3K19, SERINC1, GJA1, PKIB, PATZ1, MCM6, FABP7, LOC100507600, ACMSD, MIR3928, LCT, R3HDM1, PISD, SFI1, HSF2, MIR3679,
ZRANB3, RAB3GAP1, RNF185, TMEM163, LIMK2, MIR128-1, DUSP18, PES1, HDDC2, RNF217, MORC2, INPP5J, TUG1, OSBP2, MIR3200, SELENOM, SMTN, SLC35E4, TCN2, MORC2-AS1, TPD52L1, PLA2G3, GAL3ST1, NKX2-2, NKX2-4,
XRN2, DYNLL2, VEZF1, SRSF1, MIR4736, MTMR4, SEPTIN4, MKS1, OR4D2, TSPOAP1, MPO, OR4D1, LOC100130357, LPO, MIR142, SUPT4H1, TBC1D7, MSX2P1, EPX, GGTLC1, LOC642361, TSPOAP1-AS1, ZMIZ1-AS1, CST5, KCNMA1,
EFCAB3, ZMIZ1, RAD51C, TBC1D3P2, MBL1P, CST9, METTL2A, CST3, DLG5, TMEM254, MRC2, CST4, TMEM254-AS1, CST1, CST2, PPM1E, DLG5-AS1, PPIF, LINC00595, SFTPD, EIF5AL1, TLK2, TEX14, LINC00856, LOC100288974,
CST9L, CST8, CDC6, RPS24, LINC00857, ANXA11, MARCHF10, RARA, PLAC9, CST13P, POLR3A, INTS2, TBX4, TANC2, NACA2, GZF1, TBX2, CST11, NAPB, CSTL1, MED13, LINC02875, NXT1, MSL1, RAPGEFL1,
WIPF2, APPBP2, PPM1D, CASC3, BRIP1, CHCT1, USP32, NR1D1, BCAS3, THRA, SNORD124, CSF3, MED1, PSMD3, FBXL20, MED24, RSPO2, SYBU, ENY2, TRHR, NUDCD1, EIF3E, EMC2, LRRC3C, EBAG9,
PKHD1L1, GSDMA, TMEM74, ORMDL3, KCNV1, ANGPT1, GSDMB, ABRA, OXR1, CDK12, MIR3610, UTP23, RAD21, RAD21-AS1, EIF3H, ZPBP2, AARD, SRD5A1, PLEKHG4B, LRRC14B, NEUROD2, NSUN2, NKD2, IRX4, IRX2-DT,
LINC00536, IRX2, CLPTM1L, LOC100506688, UBE2QL1, PDCD6, AHRR, CCDC127, SLC12A7, MIR4635, EXOC3-AS1, MIR4457, SDHA, MIR4277, TRIP13, MRPL36, SLC6A19, MED10, MIR4456, MIR4454, EXOC3, SLC9A3, TPPP, NDUFS6, PPP1R1B,
LOC100996325, SLC30A8, LINC02145, CEP72, MED30, SLC9A3-OT1, MAL2, SLC6A3, TERT, IRX1, STARD3, CFAP90, COLEC10, LOC728613, SLC6A18, LPCAT1, SDHAP3, ADAMTS16, TNFRSF11B, ROPN1L, CCN3, ENPP2, TAF2, ATPSCKMT, DAP,
DSCC1, FASTKD3, ZDHHC11, CCT5, PNMT, MARCHF6, ANKRD33B, CMBL, ROPN1L-AS1, MTRR, TCAP, SAMD12-AS1, MIEN1, BASP1-AS1, PGAP3, C5orf22, MIR4636, MIR4458, GRB7, TARS1, EXT1, LOC729506, ERBB2, DROSHA, MIR4728,
TAS2R1, TTC33, SNORD72, CARD6, SUB1, LOC340113, MARCHF11, SNORD123, RXFP3, BASP1, RETREG1, SEMA5A, PRKAA1, RPL37, IKZF3, NPR3, LOC100506548, ZNF622, PLCXD3, C1QTNF3, AMACR, PTGER4, LOC401177, MROH2B, SLC45A2,
MYO10, C7, EGFLAM-AS2, EGFLAM-AS4, NUP155, ANKH, DAB2, MIR4637, FYB1, SPEF2, MIR3650, RICTOR, EGFLAM, LOC100130744, DNAH5, WDR70, IL7R, SAMD12, GDNF, CPLANE1, C6, C9, LIFR, SLC1A3, OTULINL,
GDNF-AS1, NIPBL, LOC648987, LOC646719, ZBTB35, HMGCS1, FBXO4, TRIO, GHR, RIMOC1, OXCT1, LOC100506639, LOC153684, CCL28, ANXA2R, CAPSL, LOC100132356, DEPTOR, OSMR, SKP2, PAIP1, UGT3A2, MIR580, LMBRD2, MRPS30,
UGT3A1, C5orf34, SELENOP, TMEM267, FBXL7, CCDC152, RANBP3L, PRLR, MTBP, HCN1, HAS2-AS1, DNAJC21, RAI14, AGXT2, FGF10, BRIX1, TTC23L, SNTB1, RAD1, HAS2, NNT, MRPL13, COL14A1, SNORA31, LOC340107,
NCKAP5, TRDN, MGAT5, ANXA8, HNRNPA1P33, NPY4R, BMS1P2, AGAP9, FAM25C, LINC00842, SHLD2P3, NKAIN2, PAX1, NCOR1P1, MIR663A, FAM182A, DUSP26, LOC100134868, FAM182B, CST7, VSX1, ACSS1, APMAP, SYNDIG1, ZNF337,
ENTPD6, PYGB, HSF5, RNF43, GINS1, LOC284798, NANP, NINL, ABHD12, SFTPA1, BEND3P3, PRXL2A, SFTPA2, FLJ33581, PHACTR1, TSPAN14, SH2D4B, MAT1A, ZCCHC24, DYDC1, LOC284788, DYDC2, CD93, SSTR4, THBD,
LINC00261, LINC00656, FOXA2, MIR2053, TENT4A, MIR4278, BRD9, LOC442132, CSMD3, TRPS1, ADCY2, ZFR, MTMR12, MIR4279, ADAMTS12, LOC285692, GOLPH3, PDZD2, CTNND2, LSP1P3, CDH6, PRDM9, CDH10, CDH9, PMCHL1,
CDH18, GUSBP1, CDH12, SNORD112

Low copy number (21):
- TDRD10 (tudor domain containing 10)
- PSG3 (pregnancy specific beta-1-glycoprotein 3)
- PSG10P (pregnancy specific beta-1-glycoprotein 10, pseudogene)
- PSG7 (pregnancy specific beta-1-glycoprotein 7)
- PSG1 (pregnancy specific beta-1-glycoprotein 1)
- PSG11 (pregnancy specific beta-1-glycoprotein 11)
- LOC100289650
- CHODL (chondrolectin)
- TMPRSS15 (transmembrane serine protease 15)
- C21orf91-OT1 (C21orf91 overlapping transcript 1)
- LINC03147 (long independently transcribed non-coding RNA 3147)
- C21orf91 (chromosome 21 open reading frame 91)
- BTG3 (BTG anti-proliferation factor 3)
- CXADR (CXADR cell adhesion molecule)
- LINC01549 (long independently transcribed non-coding RNA 1549)
- PTPRD (protein tyrosine phosphatase receptor type D)
- PSG6 (pregnancy specific beta-1-glycoprotein 6)
- DIAPH2 (diaphanous related formin 2)
- MIR4767 (microRNA 4767)
- PUDP (pseudouridine 5'-phosphatase)
- STS (steroid sulfatase)
